# mismatch repair (GO:0006298)

Organism: Homo sapiens
Source: miEAA, GO Annotations indirect mature

microRNAs (405):
hsa-miR-26b-5p, hsa-miR-30c-5p, hsa-miR-7515, hsa-miR-6815-5p, hsa-miR-4668-5p, hsa-miR-34a-5p, hsa-miR-4665-5p, hsa-miR-887-5p, hsa-miR-4757-5p, hsa-miR-658, hsa-miR-4680-3p, hsa-let-7a-3p, hsa-miR-6878-5p, hsa-miR-1180-5p, hsa-miR-6726-5p, hsa-miR-218-5p, hsa-miR-625-5p, hsa-miR-193b-3p, hsa-miR-4768-5p, hsa-miR-215-5p, hsa-miR-6783-3p, hsa-miR-1251-5p, hsa-miR-98-3p, hsa-miR-4294, hsa-miR-17-5p,
hsa-miR-1250-3p, hsa-miR-16-5p, hsa-miR-214-5p, hsa-miR-1343-3p, hsa-miR-6860, hsa-miR-492, hsa-miR-6825-5p, hsa-miR-1908-5p, hsa-miR-5590-3p, hsa-miR-520b-3p, hsa-miR-5092, hsa-miR-4999-5p, hsa-miR-331-5p, hsa-miR-29b-3p, hsa-miR-5196-3p, hsa-miR-6801-3p, hsa-miR-4649-3p, hsa-miR-1296-3p, hsa-miR-765, hsa-miR-6854-5p, hsa-miR-5189-5p, hsa-miR-4728-3p, hsa-miR-1252-3p, hsa-miR-4743-3p, hsa-miR-4300,
hsa-miR-942-5p, hsa-miR-1275, hsa-miR-1324, hsa-miR-4518, hsa-miR-196b-5p, hsa-miR-1301-3p, hsa-miR-124-3p, hsa-miR-615-3p, hsa-miR-4253, hsa-miR-6787-5p, hsa-miR-4320, hsa-miR-133a-5p, hsa-miR-29b-1-5p, hsa-miR-339-5p, hsa-miR-759, hsa-miR-4786-3p, hsa-miR-762, hsa-miR-205-5p, hsa-miR-4288, hsa-miR-4645-5p, hsa-miR-136-5p, hsa-miR-4775, hsa-miR-148b-3p, hsa-miR-612, hsa-miR-5690,
hsa-miR-20b-5p, hsa-miR-328-3p, hsa-miR-1304-5p, hsa-miR-4781-5p, hsa-miR-505-5p, hsa-miR-4659b-3p, hsa-miR-548b-3p, hsa-miR-6891-5p, hsa-miR-6126, hsa-miR-342-3p, hsa-miR-1237-3p, hsa-miR-3184-5p, hsa-miR-493-5p, hsa-miR-345-5p, hsa-miR-4701-3p, hsa-miR-6736-5p, hsa-miR-6862-5p, hsa-miR-4720-5p, hsa-miR-1233-5p, hsa-miR-6771-5p, hsa-miR-6833-3p, hsa-miR-1913, hsa-miR-3913-5p, hsa-let-7b-5p, hsa-miR-6870-5p,
hsa-miR-4498, hsa-miR-3929, hsa-miR-4478, hsa-miR-3065-5p, hsa-miR-3945, hsa-miR-203a-3p, hsa-miR-4779, hsa-miR-6849-3p, hsa-miR-31-5p, hsa-miR-30b-5p, hsa-miR-6827-5p, hsa-miR-4637, hsa-miR-93-5p, hsa-miR-25-3p, hsa-miR-18a-5p, hsa-miR-106b-5p, hsa-miR-125b-5p, hsa-miR-302f, hsa-miR-542-3p, hsa-miR-374c-3p, hsa-miR-324-3p, hsa-miR-583, hsa-miR-125a-5p, hsa-miR-142-5p, hsa-miR-29b-2-5p,
hsa-miR-302b-3p, hsa-miR-372-3p, hsa-miR-4252, hsa-miR-548at-5p, hsa-miR-1226-3p, hsa-miR-5694, hsa-miR-192-5p, hsa-miR-1224-3p, hsa-miR-1246, hsa-miR-199b-5p, hsa-miR-324-5p, hsa-miR-665, hsa-miR-4708-3p, hsa-miR-24-3p, hsa-miR-4318, hsa-miR-30c-2-3p, hsa-miR-7161-5p, hsa-miR-4742-3p, hsa-miR-18a-3p, hsa-miR-526b-3p, hsa-miR-34b-3p, hsa-miR-877-3p, hsa-miR-1234-3p, hsa-miR-186-3p, hsa-miR-4750-3p,
hsa-miR-6846-3p, hsa-miR-216b-3p, hsa-miR-4723-5p, hsa-miR-302d-3p, hsa-miR-3198, hsa-miR-3605-3p, hsa-miR-3613-3p, hsa-miR-222-5p, hsa-miR-455-3p, hsa-miR-150-5p, hsa-miR-16-1-3p, hsa-miR-6500-3p, hsa-miR-6878-3p, hsa-miR-6868-3p, hsa-miR-4511, hsa-miR-4635, hsa-miR-509-3-5p, hsa-miR-4726-3p, hsa-miR-3122, hsa-miR-6864-5p, hsa-miR-6852-5p, hsa-miR-4693-3p, hsa-miR-219a-1-3p, hsa-miR-7854-3p, hsa-miR-3649,
hsa-miR-1289, hsa-miR-5193, hsa-miR-302c-3p, hsa-miR-6776-5p, hsa-miR-4712-3p, hsa-miR-130b-3p, hsa-miR-4427, hsa-miR-4481, hsa-miR-6802-5p, hsa-miR-3664-3p, hsa-miR-30d-5p, hsa-miR-766-3p, hsa-miR-661, hsa-miR-7703, hsa-miR-3166, hsa-miR-7107-5p, hsa-miR-30a-5p, hsa-miR-561-3p, hsa-miR-4735-5p, hsa-miR-5580-5p, hsa-miR-320d, hsa-miR-4422, hsa-miR-4642, hsa-miR-21-5p, hsa-miR-5698,
hsa-miR-96-5p, hsa-miR-149-5p, hsa-miR-485-5p, hsa-miR-296-3p, hsa-miR-520e-3p, hsa-miR-6884-5p, hsa-miR-6808-5p, hsa-miR-508-5p, hsa-miR-1185-2-3p, hsa-miR-7160-5p, hsa-miR-892a, hsa-miR-4799-3p, hsa-miR-300, hsa-miR-4722-5p, hsa-miR-6780b-3p, hsa-miR-1231, hsa-miR-320c, hsa-miR-1185-1-3p, hsa-miR-346, hsa-miR-151a-3p, hsa-miR-5591-5p, hsa-miR-498-5p, hsa-miR-6788-5p, hsa-miR-517-5p, hsa-miR-501-5p,
hsa-miR-4732-3p, hsa-miR-330-3p, hsa-miR-4695-5p, hsa-miR-3671, hsa-miR-6809-3p, hsa-miR-4475, hsa-miR-383-5p, hsa-miR-7849-3p, hsa-miR-1262, hsa-miR-185-3p, hsa-miR-221-5p, hsa-miR-8085, hsa-miR-6778-5p, hsa-miR-5681b, hsa-miR-6863, hsa-miR-4492, hsa-miR-1537-5p, hsa-miR-23a-5p, hsa-miR-1306-5p, hsa-miR-4789-5p, hsa-miR-130b-5p, hsa-miR-3614-5p, hsa-miR-4525, hsa-miR-6765-5p, hsa-miR-519d-3p,
hsa-miR-6077, hsa-miR-939-3p, hsa-miR-92a-3p, hsa-miR-4693-5p, hsa-miR-766-5p, hsa-miR-4447, hsa-let-7f-1-3p, hsa-miR-196a-3p, hsa-miR-6755-3p, hsa-miR-107, hsa-miR-423-5p, hsa-miR-520d-3p, hsa-miR-193a-5p, hsa-miR-6512-3p, hsa-miR-7977, hsa-miR-590-3p, hsa-miR-5001-5p, hsa-miR-5187-3p, hsa-miR-3065-3p, hsa-miR-4793-3p, hsa-miR-20a-5p, hsa-miR-3120-5p, hsa-miR-373-3p, hsa-miR-4418, hsa-miR-3163,
hsa-miR-6872-3p, hsa-miR-4753-3p, hsa-miR-6865-5p, hsa-miR-3686, hsa-miR-4718, hsa-miR-2277-3p, hsa-miR-199a-5p, hsa-miR-6893-5p, hsa-miR-6131, hsa-miR-940, hsa-miR-4472, hsa-miR-4429, hsa-miR-3182, hsa-miR-6090, hsa-miR-1279, hsa-miR-6859-3p, hsa-miR-23b-3p, hsa-miR-5580-3p, hsa-miR-4309, hsa-miR-3179, hsa-miR-3159, hsa-miR-106a-5p, hsa-miR-145-5p, hsa-miR-6835-3p, hsa-miR-7855-5p,
hsa-miR-153-5p, hsa-miR-15a-5p, hsa-miR-3667-5p, hsa-miR-6746-5p, hsa-miR-302a-3p, hsa-miR-7846-3p, hsa-miR-6514-3p, hsa-let-7f-2-3p, hsa-miR-920, hsa-miR-331-3p, hsa-miR-5091, hsa-miR-575, hsa-miR-5002-5p, hsa-miR-5010-5p, hsa-miR-6850-3p, hsa-miR-5588-5p, hsa-miR-320b, hsa-miR-383-3p, hsa-miR-6810-3p, hsa-miR-219b-3p, hsa-miR-4745-5p, hsa-miR-30e-5p, hsa-miR-23b-5p, hsa-miR-6744-3p, hsa-miR-520c-3p,
hsa-miR-663a, hsa-miR-6866-5p, hsa-miR-139-3p, hsa-miR-483-5p, hsa-miR-4508, hsa-miR-1266-5p, hsa-miR-4446-3p, hsa-miR-29c-3p, hsa-miR-29a-3p, hsa-miR-6720-5p, hsa-miR-3652, hsa-miR-326, hsa-miR-520h, hsa-miR-6888-3p, hsa-miR-381-3p, hsa-miR-8087, hsa-miR-3622b-5p, hsa-miR-1-3p, hsa-miR-101-3p, hsa-miR-216a-5p, hsa-miR-320a-3p, hsa-miR-1184, hsa-miR-17-3p, hsa-miR-216b-5p, hsa-miR-155-5p,
hsa-miR-877-5p, hsa-miR-7-5p, hsa-miR-302e, hsa-miR-4666a-3p, hsa-miR-1827, hsa-miR-3173-3p, hsa-miR-548u, hsa-miR-6742-3p, hsa-miR-3135b, hsa-miR-520a-3p, hsa-miR-4768-3p, hsa-miR-484, hsa-miR-4676-5p, hsa-miR-7114-3p, hsa-miR-26a-5p, hsa-miR-4659a-3p, hsa-miR-138-5p, hsa-miR-509-5p, hsa-miR-1285-3p, hsa-miR-3621, hsa-miR-7111-5p, hsa-miR-375-3p, hsa-miR-5702, hsa-miR-744-5p, hsa-miR-7106-5p,
hsa-miR-632, hsa-miR-4678, hsa-miR-561-5p, hsa-miR-3646, hsa-miR-30c-1-3p, hsa-miR-409-3p, hsa-miR-19b-3p, hsa-miR-3976, hsa-miR-4538, hsa-miR-520g-3p, hsa-let-7b-3p, hsa-miR-7111-3p, hsa-miR-4430, hsa-miR-183-5p, hsa-miR-6513-5p, hsa-miR-186-5p, hsa-miR-3187-5p, hsa-miR-6787-3p, hsa-miR-4673, hsa-miR-33a-3p, hsa-miR-3658, hsa-miR-6811-3p, hsa-miR-6731-5p, hsa-miR-103a-3p, hsa-miR-92b-3p,
hsa-let-7e-5p, hsa-miR-5008-5p, hsa-miR-4453, hsa-miR-450a-1-3p, hsa-miR-8073
